Organism: Bos taurus
Source: Gene Ontology annotations
Aspect: biological process
Evidence codes: IEA electronic annotation

Genes annotated directly: involved in, IEA (4):
SLC15A1, SLC15A2, SLC15A3, SLC15A4

Further genes annotated to more specific terms (9):
ABCB9 ABCC1 ABCC5 GJA1 MFSD1 MGST1 NHERF1 SLC25A39 SLC25A40

GO term: oligopeptide transport
The directed movement of oligopeptides into, out of or within a cell, or between cells, by means of some agent such as a transporter or pore. Oligopeptides are molecules that contain a small number (2 to 20) of amino-acid residues connected by peptide linkages.
Identifier: GO:0006857
Parent terms: is a peptide transport; is a nitrogen compound transport
Child terms with annotated genes: oligopeptide transmembrane transport (11); dipeptide transport (5); tripeptide transport (7)
